ZSWIM4 (Homo sapiens): relations recorded in curated interaction databases

ZSWIM4 interacts with ELOB (BioGRID) [PMID 31253590]; HNRNPL (BioGRID) [PMID 28611215]; RIGI (BioGRID) [PMID 32513696].